Spurred metaphyses of the upper limbs
Homo sapiens, Human Phenotype Ontology gene annotations

Identifier: HP:0003855
Synonyms: Spurred wide portion of upper limb bone
Parent terms: is a Metaphyseal spurs; is a Abnormal upper limb metaphysis morphology

Genes with this phenotype in their diseases (1):
- TRAPPC2 (trafficking protein particle complex subunit 2): Spondyloepiphyseal dysplasia tarda (ORPHA:93284, frequent)
